Organism: Homo sapiens
Source: Enrichr library DepMap WG CRISPR Screens Broad CellLines 2019
Set type: genes whose CRISPR knockout reduces the fitness of a cancer cell line
Resource: https://depmap.org/

Genes (374):
ITGAV, ASF1B, KCTD10, PCED1B, GPAT2, CD2BP2, KBTBD2, MICALL1, KRTAP10-8, DNAJB6, TBC1D10A, LEMD2, SRRD, POLE4, CYP27B1, ACD, ZNF335, PTP4A2, RBSN, ELOVL1, ARHGDIA, YPEL1, GALK1, ATG9A, BTF3,
TAF1A, DPH1, DPH2, SLC16A1, ARPC2, DPPA5, SAMD4A, SZRD1, MAIP1, NDUFS8, SLC25A28, CEP68, LUC7L2, OPA1, HNRNPA0, TMEM242, VPS4A, MARCHF5, GATC, YIPF2, ILK, MMACHC, KCTD2, ICAM5, RAB10,
ALG8, NSMCE4A, POC1A, SUDS3, FAAP100, NME2, AGO1, FPGS, GGN, CTDNEP1, EAPP, KRT6A, ATP6V0D1, PABIR1, TRNAU1AP, ELMO2, DIDO1, ZNF133, SETD5, ABCD4, DHX35, CACNA1G, TMEM39B, KCNH3, GNG5,
LIPM, TUBD1, MRPL48, IRX3, NUBPL, CAD, PRAMEF17, RANBP1, FTH1, SIX1, TRIM9, POLE3, JUN, RAD1, RNASEH2B, GLRX3, TNPO1, ELMOD3, PLEKHN1, DDI2, TVP23C, RBX1, WASHC4, GPR61, PIK3CB,
ANKRD11, POTEI, TMEM38B, DERL2, STX4, MINDY2, ASS1, CENPP, SLC4A5, PRAMEF5, INO80B, H3C1, SOX10, C17orf58, ABHD17A, DPPA2, CHTF18, RNASEH2A, BRAT1, SOCS3, PIGB, CKS1B, LSM10, RABL2B, PARN,
RALY, VPS37C, ARMC5, CTC1, POLG, CHD1, NSUN4, RPIA, TM2D1, DIAPH3, ADAT3, ZSWIM8, STRA13, DYRK1A, SLC35G6, PDCD6IP, DNAJC13, TMT1A, MCEE, TBC1D16, GOLGA6L10, CCNE1, ARHGAP11B, B3GNT3, PTCD1,
MRPS28, CCDC137, LLPH, CEP55, TNS3, PXN, NPIPB6, ZDHHC16, ADNP, TULP1, MOK, DDN, FRG1, COX6A1, ZC3H10, OR1E2, TRMT61A, ARID2, DAXX, MED31, WBP1L, TRMT6, DPM1, ACTG1, ARMC6,
ESPN, PDGFRA, TEKT2, OR4A47, LIMS1, RPP25L, FABP5, CLDN7, NCOA5, USE1, TAF4, ZFP57, IQCC, NPIPB5, PA2G4, EMC6, FAAP20, OGFR, DNAJA1, NDUFC2, ADAR, SNRPB2, UBE2J2, AKR7A3, CAND1,
ATPAF2, INTS12, MCRIP2, OR4N4, PFDN4, SP5, OLFML2A, SYT15, TIPRL, AAAS, ITGB5, C19orf25, OR3A3, VCL, TOMM70, TRIM37, USP6, MTERF4, RANBP3, STXBP3, NUP50, RPUSD4, RBM15, UBALD1, MT2A,
COXFA4, ARID1A, EXOC2, TRIM54, LTB4R2, TIGD1, KRTAP10-9, TGFBR1, LST1, MRPL58, MPRIP, SURF1, KNTC1, MEMO1, MAP3K11, BORCS7, LINC02875, GTF2H2, NUFIP1, HNRNPCL1, CSDE1, SRSF4, PPP1R14B, SH3PXD2A, GADD45GIP1,
TSPAN31, GP1BB, MRPL44, LMNB1, COQ5, CTAGE1, OGFOD1, SNAP29, GOLGA8N, KMT5A, GPR137, E2F1, KDSR, APOBEC3D, FAM229A, NDUFA10, OR4N2, EIF3J, EIF4EBP2, LGALS3BP, SLX9, RTKN, SYNPO2L, KIF18B, NDUFA5,
WASHC3, MCRS1, TRIM49C, RNH1, MBD3L2, BORCS8, EPS8L3, GNB2, GPR137C, MAPKAP1, CBFB, CCDC78, KCNJ4, TBX4, ATP5F1A, SP2, ATF7, NDUFB7, SRD5A3, GPATCH1, AGRN, COX19, EPC2, PALB2, WDR83,
STN1, RHEB, MYLK2, INHBE, NDUFS1, LAMTOR1, OST4, INS, TRAF2, MAFK, CDCA3, RPL26L1, EEF1E1, ELAVL1, ATXN10, EMC2, MRPL51, TNFRSF12A, SLC3A2, RNF41, KRTAP4-7, NPIPA5, ATP5PB, SULT6B1, CCDC144A,
KLF7, PIGO, RPL13A, HCRTR1, SCN2A, PTMA, H1-4, ZNF638, SNX22, NGLY1, NSD1, CERK, KIFBP, CTDSP2, PTPN1, GPI, SERF2, TUSC2, E2F3, HS6ST1, SSB, SLK, PSAT1, JUNB, GGNBP2,
ZNF33B, NCOA4, VPS45, RNF181, CNEP1R1, DSCC1, IFNLR1, SPRING1, MAEA, RAC3, BPTF, TEF, MZF1, HEATR3, XYLT2, MEPE, PPME1, NBPF15, PPP6R2, GTSE1, SELENOW, BRD2, VPS72, H2AC18

Gene set: LN-235
